Structure: rectus femoris
Species: Mus musculus
Database: Alliance of Genome Resources curated wild-type expression
Identifier: EMAPA:36266
Parent terms: is a quadriceps femoris muscle
Aspect: anatomical structure

Genes expressed here (3):
- Mybpc1 (myosin binding protein C, slow-type): (TS27, northern) PMID:10024132; (TS28, northern) PMID:10024132
- Mybpc2 (myosin binding protein C, fast-type): (TS27, northern) PMID:10024132; (TS28, northern) PMID:10024132
- Atp1a1 (ATPase, Na+/K+ transporting, alpha 1 polypeptide): (TS28, immunohistochemistry) PMID:30695685
